Gene set: 18922970-Table1b
Species: Homo sapiens
Database: Harmonizome dataset GeneSigDB Published Gene Signatures
Study: PMID:18922970
Link: http://genesigdb.org/genesigdb/signaturedetail.jsp?signatureId=18922970-Table1b
Set type: PubMedID
Association: gene-PubMedID associations by PubMedID of publication reporting gene signature
Measurement: association by data aggregation

Genes (17):
DUSP1, CD70, IGFBP7, DUSP23, FN1, VIM, FBN1, LTBP1, SRGN, QSOX1, CCN2, PSCA, TRMT61A, TIMP1, SECTM1, GPSM1, ALOX5AP
